Organism: Caenorhabditis elegans
Source: Gene Ontology annotations
Aspect: biological process
Evidence codes: IBA biological aspect of ancestor; IDA direct assay

Genes annotated directly (2):
- cdd-1 (Cytidine deaminase): involved in, IDA PMID:12071843; IBA
- cdd-2 (Cytidine deaminase): involved in, IDA PMID:12071843; IBA

GO term: deoxycytidine catabolic process
The chemical reactions and pathways resulting in the breakdown of deoxycytidine, 2-deoxyribosylcytosine, one of the four major nucleosides of DNA.
Identifier: GO:0006217
Synonyms: deoxycytidine breakdown; deoxycytidine catabolism; deoxycytidine degradation
Parent terms: is a deoxycytidine metabolic process; is a pyrimidine deoxyribonucleoside catabolic process
